# ZBTB12 (zinc finger and BTB domain containing 12)

Organism: Homo sapiens
Source: ChEA3 tissue library, other lower GI
Content: genes co-expressed with the factor in samples of this tissue

Co-expressed genes (300):
HNRNPUL2 CASKIN1 RP11-529F4.1 ZNF384 BCL9 FAM168B TMEM184B PBX2 EWSR1 DVL3 LDB1 LSM14B CASC3 EP400 PRRC2A GLYR1 MTCL2 GPR107 RBBP7 SETD1B ANP32B ZBTB4 NCOR2 ATXN1L FUS
KHSRP GSE1 TSSK5P ERGIC1 PHC1 STX16 YTHDF1 AGRN PTPRS QSOX2 CPSF7 TAF15 RAI1 GANAB ANKRD52 HNRNPA0 ZMIZ1 TM9SF4 RAB5B DCLRE1B RP13-685P2.7 TIMM8AP1 PYGO2 UBA1 ZNF512B
TFDP1 ATN1 PRRC2B PHC1P1 ATXN2L TTYH3 ZC3H7B AC009336.19 ARHGEF17 ADGRA2 HNRNPA1 CNOT12 SRCAP SKI KCTD15 SYNGAP1 GORASP2 PABPC1 HGSNAT ARF3 MTSS2 GNA12 BCL9L DYNLL2 CCAR2
DAG1 APP GABBR1 KMT2D RUSF1 TNRC18 PHF12 B4GALT1 ZFP36L1 PSD2 GGTA2P ACIN1 DNAAF5 MEGF8 UBQLN2 RP11-45M22.4 FAM120A FTH1P20 RP11-350J20.9 MLLT1 LAMP1 SF1 RCOR2 MTCL1 RCC2
PIP5K1C PNMA1 SLC35E2B COL6A1 RP11-989E6.13 SH3PXD2A UBP1 RAVER1 AC009133.23 UBE2Z HNRNPA1P15 RPS26P47 TNPO2 KPNB1 ZNF516 MMP14 FZD1 UBFD1 KCTD7 TRBV28 SPG21 FOXJ2 FUBP3 UBE2H FOXM1
ABCG4 RAB7A MAT2A PHF2 LAPTM4A KDELR2 DDX42 MAST2 NUCLEOLIN RBM15B AC009237.11 RP11-242D8.3 CALML6 MEIS3P2 EEF2 CDH24 NEK9 BOD1 RP11-712B9.5 RTL6 POU4F3 SF3A1 FBXO41 TENT4A SH2B2
SREBF2 NDST1 PCNX3 NACAP8 RP11-381E24.1 SDC3 NONO AC138969.4 PATL1 KHDRBS1 RP11-958N24.1 STT3A GALR3 BRD1 MORF4L2 VANGL2 ADAM33 MIA-RAB4B RP11-544A12.5 LARP1 EIF3IP1 UBE2CP2 ARMCX2 RP11-813P10.2 INPPL1
SRRM2 EPHB4 CRTC2 UBAP2L SIN3A WDR6 SEC16A MLLT6 CRTAP PLCG1 EPB41L1 USP22 POFUT2 BACE1 MAU2 NISCH ACLY FKBP9 RPL21P11 NTN3 ZNF740 POLR2A MATCAP1 EVC GNG8
MAP4 ABCA2 FAM219A HCFC1 PTGFRN KDM2A ARPIN RP11-22B23.2 CA15P2 GPR173 ABL1 RANBP10 SIN3B PMEL PLXNA1 PDIA3 COL5A1 NYNRIN HNRNPD RP11-14C10.2 CBX1 IDUA MT-CO1 H6PD ZDHHC5
EIF3A ATF7 RBPJL MBD1 TRIM8 HOXA11 TBC1D20 CHD3 RPL23AP42 PIK3R2 RNF44 OR13E1P LLGL1 CTTN EIF2AK1 U2AF2 HNRNPL DTX3 GOLGA6L3P DCAF5 STRAP LETM1P2 STK35 ASB1 RP11-111F5.2
POM121C POM121 SLC2A10 ARAP3 ATF6B SUPT7L RP11-439E19.6 AC007386.3 DAB2IP MT-ND4 TEX261 GTPBP2 CYP2D8P NR2F2 PARVA SHROOM2 MAGEC3 PDIA6 SHANK1 RP3-423B22.5 OCRL WIZ MSL1 PLXNB2 GNB1
NTF4 HNRNPA3P9 OR13J1 HOXD4 SRPRA SRSF2 ARHGEF11 MTA2 NT5C1A YWHAG TSPYL4 CHTF8 TRAPPC14 TCAF1P1 KB-1269D1.8 GATAD2A WASF3 ZHX1-C8orf76 ARHGEF40 CICP3 SEPTIN8 TBC1D9B KANK2 KDM5C NPIPA1
